# chemical compound accumulation: increased (inosine)

Organism: Saccharomyces cerevisiae S288C
Source: Saccharomyces Genome Database phenotype annotations

Genes whose perturbation gives this phenotype (2):
- ADK1 (adenylate kinase ADK1): null, classical genetics PMID:18433446
- ADE12 (adenylosuccinate synthase): null, classical genetics PMID:5807803; null, classical genetics, 7500-fold increase in the levels of inosine in the null mutant PMID:40331943

Parent terms: is a chemical compound accumulation: increased
